GO term: isoflavone 7-O-glucosyltransferase activity
Species: Homo sapiens
Database: Gene Ontology annotations
Description: Catalysis of the reaction: UDP-glucose + isoflavone = UDP + isoflavone 7-O-beta-D-glucoside.
Identifier: GO:0050004
Parent terms: is a UDP-glucosyltransferase activity
Aspect: molecular function
Evidence codes: IEA electronic annotation

Genes annotated directly (2):
- UGT3A2 (UDP glycosyltransferase family 3 member A2): enables, IEA
- UGT3A1 (UDP glycosyltransferase family 3 member A1): enables, IEA
